# HISTIDINE

Organism: Homo sapiens
Source: DGIdb

Targets (8):
- CA1 (carbonic anhydrase 1): activator; GuideToPharmacology
- CA14 (carbonic anhydrase 14): activator; GuideToPharmacology
- CA5A (carbonic anhydrase 5A): activator; GuideToPharmacology
- CA7 (carbonic anhydrase 7): activator; GuideToPharmacology
- EHMT2 (euchromatic histone lysine methyltransferase 2): DTC
- SLC15A3 (solute carrier family 15 member 3): GuideToPharmacology
- SLC15A4 (solute carrier family 15 member 4): GuideToPharmacology
- SLC38A5 (solute carrier family 38 member 5): GuideToPharmacology
